Organism: Mus musculus
Source: Gene Ontology annotations
Aspect: biological process
Evidence codes: IMP mutant phenotype

Genes annotated directly (1):
- Rbm14 (RNA binding motif protein 14): acts upstream of or within, IMP PMID:31794640

Further genes annotated to more specific terms (1):
- Tigar (Trp53 induced glycolysis regulatory phosphatase)

GO term: regulation of response to DNA integrity checkpoint signaling
Any process that modulates the frequency, rate or extent of response to DNA integrity checkpoint signaling.
Identifier: GO:1902151
Synonyms: regulation of DNA integrity checkpoint effector process; regulation of response to signal involved in DNA integrity checkpoint
Parent terms: is a regulation of response to cell cycle checkpoint signaling
Regulates: regulates response to DNA integrity checkpoint signaling
Child terms with annotated genes: regulation of response to DNA damage checkpoint signaling (1)
